Organism: Candida albicans SC5314
Source: Gene Ontology annotations
Aspect: molecular function
Evidence codes: IBA biological aspect of ancestor; ISS sequence or structural similarity

Genes annotated directly (1):
- AGM1: enables, ISS PMID:11004509; IBA

GO term: phosphoacetylglucosamine mutase activity
Catalysis of the reaction: N-acetyl-alpha-D-glucosamine 1-phosphate = N-acetyl-D-glucosamine 6-phosphate.
Identifier: GO:0004610
Parent terms: is a intramolecular phosphotransferase activity
